microRNA set: positive regulation of miRNA catabolic process (GO:2000627)
Species: Mus musculus
Database: miEAA, GO Annotations indirect mature

microRNAs (23):
mmu-miR-126a-5p, mmu-miR-1933-3p, mmu-miR-1b-5p, mmu-miR-218-5p, mmu-miR-27a-5p, mmu-miR-297a-5p, mmu-miR-297b-5p, mmu-miR-297c-5p, mmu-miR-3097-3p, mmu-miR-329-3p, mmu-miR-340-5p, mmu-miR-362-3p, mmu-miR-434-3p, mmu-miR-466f-3p, mmu-miR-466i-3p, mmu-miR-466m-3p, mmu-miR-466o-3p, mmu-miR-5119, mmu-miR-675-3p, mmu-miR-717, mmu-miR-743a-3p, mmu-miR-743b-3p, mmu-miR-9-5p
